# Peptidase M16, N-terminal

Organism: Homo sapiens
Source: Harmonizome dataset InterPro Predicted Protein Domain Annotations
Set type: protein domain
Association: protein-protein domain associations by sequence similarity to domain signatures
Measurement: association by computational motif search

Genes (7):
NRDC, UQCRC2, PMPCA, IDE, PMPCB, UQCRC1, PITRM1

Link: https://www.ebi.ac.uk/interpro/entry/IPR011765
